# ligand-independent adenylate cyclase-activating G protein-coupled receptor signaling pathway

Organism: Rattus norvegicus
Source: Gene Ontology annotations
Aspect: biological process
Evidence codes: IBA biological aspect of ancestor; IEA electronic annotation; ISO sequence orthology

A G protein-coupled receptor signaling pathway in which the receptor constitutively activates adenylate cyclase, without binding to an agonist.

Genes annotated directly (2):
- Gpr61 (G protein-coupled receptor 61): involved in, IBA; IEA; ISO
- Gpr62 (G protein-coupled receptor 62): involved in, IBA; ISO

Identifier: GO:0038035
Parent terms: is a adenylate cyclase-activating G protein-coupled receptor signaling pathway; is a signal transduction in absence of ligand
